# ABplappaa

Organism: Caenorhabditis elegans
Source: Alliance of Genome Resources curated wild-type expression

embryonic cell

Genes expressed here (4):
- egl-18 (Putative transcription factor egl-18): (Nematoda Life Stage, in situ reporter) PMID:11532911
- elt-6 (Transcription factor elt-6): (Nematoda Life Stage, in situ reporter) PMID:11532911
- hlh-2 (Helix-loop-helix protein hlh-2): (Nematoda Life Stage, immunohistochemistry) PMID:9187144
- ten-1 (EGF-like domain-containing protein;Teneurin-1;Tox-GHH domain-containing protein): (Nematoda Life Stage, in situ reporter) PMID:15936327

Identifier: WBbt:0006371
Parent terms: is a embryonic cell
